Transcription factor: TAF9B (TATA-box binding protein associated factor 9b)
Species: Homo sapiens
Database: TransmiR v3, ChIP-seq

Level 1: binding at a predicted promoter (59):
hsa-mir-10393 hsa-mir-10394 hsa-mir-10397 hsa-mir-10399 hsa-mir-10401 hsa-mir-11401 hsa-mir-12119 hsa-mir-12136 hsa-mir-1244-1 hsa-mir-1296 hsa-mir-1302-10 hsa-mir-1302-3 hsa-mir-197 hsa-mir-22 hsa-mir-2467 hsa-mir-3143 hsa-mir-3184 hsa-mir-3193 hsa-mir-3198-2 hsa-mir-3200 hsa-mir-3648-1 hsa-mir-3679 hsa-mir-3691 hsa-mir-3913-1 hsa-mir-3913-2
hsa-mir-3928 hsa-mir-4440 hsa-mir-4441 hsa-mir-4496 hsa-mir-4503 hsa-mir-4508 hsa-mir-4522 hsa-mir-4638 hsa-mir-4712 hsa-mir-4713 hsa-mir-4716 hsa-mir-4750 hsa-mir-4753 hsa-mir-4754 hsa-mir-4757 hsa-mir-5004 hsa-mir-5087 hsa-mir-5188 hsa-mir-548s hsa-mir-564 hsa-mir-5692c-2 hsa-mir-5693 hsa-mir-6073 hsa-mir-6077 hsa-mir-6505
hsa-mir-6515 hsa-mir-6529 hsa-mir-658 hsa-mir-6724-1 hsa-mir-6859-1 hsa-mir-6868 hsa-mir-6883 hsa-mir-8089 hsa-mir-9898

Level 2: binding at a promoter supported by high-throughput data (131):
hsa-mir-106b, hsa-mir-1226, hsa-mir-1236, hsa-mir-1248, hsa-mir-1254-1, hsa-mir-1278, hsa-mir-1285-1, hsa-mir-1288, hsa-mir-1291, hsa-mir-1304, hsa-mir-1306, hsa-mir-130b, hsa-mir-148b, hsa-mir-186, hsa-mir-21, hsa-mir-25, hsa-mir-301a, hsa-mir-301b, hsa-mir-3064, hsa-mir-30b, hsa-mir-30c-1, hsa-mir-30d, hsa-mir-30e, hsa-mir-3115, hsa-mir-3121,
hsa-mir-3122, hsa-mir-3128, hsa-mir-3157, hsa-mir-3163, hsa-mir-320a, hsa-mir-320b-2, hsa-mir-33a, hsa-mir-361, hsa-mir-3618, hsa-mir-3651, hsa-mir-3656, hsa-mir-3662, hsa-mir-3677, hsa-mir-3912, hsa-mir-423, hsa-mir-4295, hsa-mir-4435-1, hsa-mir-4435-2, hsa-mir-4444-1, hsa-mir-4448, hsa-mir-4459, hsa-mir-4517, hsa-mir-454, hsa-mir-4639, hsa-mir-4642,
hsa-mir-4646, hsa-mir-4651, hsa-mir-4657, hsa-mir-4676, hsa-mir-4723, hsa-mir-4727, hsa-mir-4771-2, hsa-mir-4779, hsa-mir-4781, hsa-mir-4804, hsa-mir-499a, hsa-mir-5001, hsa-mir-5009, hsa-mir-5047, hsa-mir-5089, hsa-mir-5094, hsa-mir-5187, hsa-mir-548aw, hsa-mir-548d-1, hsa-mir-555, hsa-mir-5697, hsa-mir-581, hsa-mir-593, hsa-mir-612, hsa-mir-6125,
hsa-mir-6133, hsa-mir-616, hsa-mir-623, hsa-mir-630, hsa-mir-632, hsa-mir-636, hsa-mir-640, hsa-mir-643, hsa-mir-6501, hsa-mir-6514, hsa-mir-6516, hsa-mir-659, hsa-mir-6728, hsa-mir-6735, hsa-mir-6739, hsa-mir-6743, hsa-mir-6747, hsa-mir-6751, hsa-mir-6752, hsa-mir-6755, hsa-mir-6759, hsa-mir-6766, hsa-mir-6785, hsa-mir-6797, hsa-mir-6801,
hsa-mir-6802, hsa-mir-6803, hsa-mir-6804, hsa-mir-6805, hsa-mir-6806, hsa-mir-6816, hsa-mir-6831, hsa-mir-6832, hsa-mir-6840, hsa-mir-6844, hsa-mir-6847, hsa-mir-6850, hsa-mir-6859-3, hsa-mir-6866, hsa-mir-6875, hsa-mir-6877, hsa-mir-6878, hsa-mir-6884, hsa-mir-6894, hsa-mir-6895, hsa-mir-7-1, hsa-mir-7106, hsa-mir-7111, hsa-mir-761, hsa-mir-762,
hsa-mir-8077, hsa-mir-877, hsa-mir-93, hsa-mir-933, hsa-mir-940, hsa-mir-943
